Organism: Homo sapiens
Source: Harmonizome dataset GO Biological Process Annotations 2023
Set type: biological process
Association: gene-biological process associations from curated gene annotations
Measurement: association by literature curation

Genes (13):
- ARHGAP35 (Rho GTPase activating protein 35)
- BRK1 (BRICK1 subunit of SCAR/WAVE actin nucleating complex)
- C9orf72 (C9orf72-SMCR8 complex subunit)
- CSF3 (colony stimulating factor 3)
- CXCL12 (C-X-C motif chemokine ligand 12)
- HAX1 (HCLS1 associated protein X-1)
- NAA80 (N-alpha-acetyltransferase 80, NatH catalytic subunit)
- PIK3CA (phosphatidylinositol-4,5-bisphosphate 3-kinase catalytic subunit alpha)
- RDX (radixin)
- TMSB4Y (thymosin beta 4 Y-linked)
- VIL1 (villin 1)
- WAS (WASP actin nucleation promoting factor)
- WASHC5 (WASH complex subunit 5)

Set: regulation of actin filament organization
Link: http://amigo.geneontology.org/amigo/term/GO_0110053
